GO term: ketone metabolic process
Species: Macaca mulatta
Database: Gene Ontology annotations
Description: The chemical reactions and pathways involving any of a class of organic compounds that contain the carbonyl group, CO, and in which the carbonyl group is bonded only to carbon atoms, as carried out by individual cells. The general formula for a ketone is RCOR, where R and R are alkyl or aryl groups.
Identifier: GO:0042180
Synonyms: ketone metabolism
Parent terms: is a metabolic process
Child terms with annotated genes: menaquinone metabolic process (3); methylglyoxal metabolic process (6); aldosterone metabolic process (4); cortisol metabolic process (7); ketone biosynthetic process (25); ketone catabolic process (9); vitamin K metabolic process (9); progesterone metabolic process (8); daunorubicin metabolic process (6); doxorubicin metabolic process (8); brexanolone metabolic process (2); quinone metabolic process (17)
Aspect: biological process
Evidence codes: IEA electronic annotation

Genes annotated directly (2):
- CYP21A2 (cytochrome P450 family 21 subfamily A member 2): involved in, IEA
- NMT1 (N-myristoyltransferase 1): involved in, IEA

Further genes annotated to more specific terms (52):
- A0A5F8AN44
- AIFM2 (AIF family member 2)
- AKR1A1 (aldo-keto reductase family 1 member A1)
- AKR1B1 (aldo-keto reductase family 1 member B)
- AKR1C1 (aldo-keto reductase family 1, member C1 (dihydrodiol dehydrogenase 1; 20-alpha (3-alpha)-hydroxysteroid dehydrogenase))
- AKR1C2 (aldo-keto reductase family 1, member C2)
- AKR7A2 (aldo-keto reductase family 7 member A2)
- BDH1 (3-hydroxybutyrate dehydrogenase 1)
- CACNA1H (calcium voltage-gated channel subunit alpha1 H)
- CBR4 (carbonyl reductase 4)
- COQ2 (coenzyme Q2, polyprenyltransferase)
- COQ3 (coenzyme Q3, methyltransferase)
- COQ4 (coenzyme Q4)
- COQ5 (coenzyme Q5, methyltransferase)
- COQ6 (coenzyme Q6, monooxygenase)
- COQ7 (coenzyme Q7, hydroxylase)
- COQ8A (coenzyme Q8A)
- COQ8B (coenzyme Q8B)
- COQ9 (coenzyme Q9)
- CYP11A1 (cytochrome P450 family 11 subfamily A member 1)
- CYP11B1 (cytochrome P450 family 11 subfamily B member 1)
- CYP11B2 (cytochrome P450 family 11 subfamily B member 2)
- CYP17A1 (cytochrome P450 family 17 subfamily A member 1)
- CYP46A1 (cytochrome P450 family 46 subfamily A member 1)
- CYP4F8 (cytochrome P450 family 4 subfamily F member 8)
- DHRS9 (dehydrogenase/reductase 9)
- EDNRB (endothelin receptor type B)
- GATD1 (glutamine amidotransferase class 1 domain containing 1)
- GGCX (gamma-glutamyl carboxylase)
- HAGH (hydroxyacylglutathione hydrolase)
- HAGHL (hydroxyacylglutathione hydrolase like)
- HSD11B2 (hydroxysteroid 11-beta dehydrogenase 2)
- HSD17B10 (hydroxysteroid 17-beta dehydrogenase 10)
- HSD17B6 (hydroxysteroid 17-beta dehydrogenase 6)
- HSD3B1 (hydroxy-delta-5-steroid dehydrogenase, 3 beta- and steroid delta-isomerase 1)
- LOC106996453 (aldo-keto reductase family 1 member B10)
- LOC711440 (aldo-keto reductase family 1 member C3)
- LOC719317 (cytochrome P450 4F2)
- NQO1 (NAD(P)H quinone dehydrogenase 1)
- NQO2 (N-ribosyldihydronicotinamide:quinone dehydrogenase 2)
- PARK7 (Parkinsonism associated deglycase)
- PDSS1 (decaprenyl diphosphate synthase subunit 1)
- PDSS2 (decaprenyl diphosphate synthase subunit 2)
- PNKD (PNKD metallo-beta-lactamase domain containing)
- PRSS53 (serine protease 53)
- RTN4IP1 (reticulon 4 interacting protein 1)
- SRD5A2 (steroid 5 alpha-reductase 2)
- SULT1C4 (sulfotransferase family 1C member 4)
- TPI1 (triosephosphate isomerase 1)
- UBIAD1 (UbiA prenyltransferase domain containing 1)
- VKORC1 (vitamin K epoxide reductase complex subunit 1)
- VKORC1L1 (vitamin K epoxide reductase complex subunit 1 like 1)
